# GO0032469 endoplasmic reticulum calcium ion homeostasis

Organism: Homo sapiens
Source: miEAA, miRWalk GO mature

microRNAs (53):
hsa-let-7a-5p, hsa-miR-1-3p, hsa-miR-103a-3p, hsa-miR-125b-5p, hsa-miR-128-3p, hsa-miR-136-5p, hsa-miR-143-3p, hsa-miR-148a-3p, hsa-miR-153-3p, hsa-miR-155-5p, hsa-miR-15a-5p, hsa-miR-15b-5p, hsa-miR-16-5p, hsa-miR-17-5p, hsa-miR-181a-5p, hsa-miR-181b-5p, hsa-miR-181c-5p, hsa-miR-181d-5p, hsa-miR-182-5p, hsa-miR-183-5p, hsa-miR-192-5p, hsa-miR-195-5p, hsa-miR-196b-5p, hsa-miR-200b-3p, hsa-miR-200c-3p,
hsa-miR-204-5p, hsa-miR-20a-5p, hsa-miR-21-5p, hsa-miR-215-5p, hsa-miR-24-2-5p, hsa-miR-296-5p, hsa-miR-29a-3p, hsa-miR-29b-3p, hsa-miR-29c-3p, hsa-miR-32-5p, hsa-miR-335-5p, hsa-miR-340-5p, hsa-miR-34a-5p, hsa-miR-34b-3p, hsa-miR-34b-5p, hsa-miR-34c-5p, hsa-miR-365a-3p, hsa-miR-375-3p, hsa-miR-378a-3p, hsa-miR-423-3p, hsa-miR-424-5p, hsa-miR-429, hsa-miR-449a, hsa-miR-451a, hsa-miR-562,
hsa-miR-630, hsa-miR-7-5p, hsa-miR-96-5p
